Gene set: PMC3369932-pgen.1002751.s026.pdf-47-RFX7 RFX7
Species: Homo sapiens
Database: Enrichr library Rummagene transcription factors
Study: PMC3369932
Set type: gene sets mined from supplementary tables of open-access papers
Resource: https://rummagene.com/

Genes (28):
CREB1 TAF4 HSPA12A YIPF6 MTCP1 TMEM44 CNTRL MECP2 IQGAP3 PDE7A PPP1R10 DDX3X ABHD5 HILPDA LPAR2 LAMA3 IGSF11 TNIK HOXA11 TNRC6A NEK6 SDC3 ATF7 RSRC1 BLOC1S5
CD47 MTRFR NRP2
